Gene set: Synaptic membrane
Species: Homo sapiens
Database: Enrichr library Jensen COMPARTMENTS
Set type: proteins located in a subcellular compartment
Resource: http://compartments.jensenlab.org/

Genes (270):
RAPSN, SH2D5, GABRA1, GABRA2, GRM2, STX3, SYT1, COL13A1, CHRM5, ATAD1, ABI1, HIP1R, TMUB1, SHANK1, TRPV1, CHRNA3, GABBR1, KCNH1, GRID1, CHRNA6, SYT11, CRYAB, RIMS1, ARRB2, KCND2,
KLHL17, GABRA4, HOMER3, APBB1, CHRNA7, SHANK3, PCDH8, LRFN2, PDLIM5, SSPN, GABRD, RGS14, FBXO45, HOMER2, CHRM1, CHRNB3, CABP1, DLG2, CHRNA2, PI4K2A, CHRM2, LRFN3, KCTD8, NPTN, UNC13C,
DNAJA3, KCTD12, KCTD16, CADPS2, GABRR2, OLFM2, IGSF9B, NLGN3, STRN, ARRB1, GRM7, KCNC2, DISC1, DENND1A, CHRNA5, LRRTM3, GRM4, RUSC1, SYT7, CHRM4, KCNJ4, HOMER1, GABRB3, NLGN2, RIMS2,
NEURL1, UTRN, GABRE, ZDHHC17, OPRD1, LRRC4B, LRRTM2, GRIA4, GABRG3, GABRA5, GRIN2A, SYNE1, FMR1, EPHA4, GABRB2, DLGAP2, SRPX2, CHRNA9, CHRNA10, CPEB3, NLGN4X, MPDZ, NDUFS7, CNIH3, ERC2,
ITGA8, ZC4H2, ANK1, CACNG8, PTEN, ANKS1B, GRIN2B, GLRA4, LZTS1, SRCIN1, ADORA1, NSMF, LRRC4, IL1RAPL1, PALM, GAD2, MTMR2, MUSK, GABRA6, GABRG1, CLSTN3, SHANK2, CHRNA1, GABRB1, IL31RA,
NRXN1, LRRTM4, ITGB1, PICK1, GLRA2, CHRNB1, GRIK5, ARC, SYNJ1, NSG1, FAIM2, GPER1, MINK1, TENM2, IQSEC3, PSD3, DDN, GRM6, SYP, GRIN1, SEMA4F, DGKI, MAGEE1, GRIN2D, LRRTM1,
NECTIN1, ZNRF2, GRID2IP, GLRA1, KCNA1, GOPC, GABBR2, KCNA2, CAMK2N1, SYNPO, PJA2, CHRNB4, CLSTN1, GLRB, LIN7B, SRGAP2, LIN7C, ATP2B1, NECTIN3, SIPA1L1, CDK5, DLG3, GRIK4, LIN7A, CHRNA4,
BCR, PRR7, GRIP1, GABRG2, CLSTN2, SIGMAR1, DLGAP1, SNAP25, DAG1, CBLN1, NLGN4Y, RIMS4, GPHN, ARHGAP32, GRIN3B, FLRT3, CHRM3, DRP2, P2RY1, CHRNG, GABRR3, SNPH, LRRC7, GLRA3, CHRND,
PDE2A, ERC1, SYNDIG1, SNCAIP, CNKSR2, SEMA4C, NIPSNAP1, GRIN2C, EPHA7, ANK2, DNM2, GABRP, LRRC4C, CNIH2, GABRA3, DLG4, ARF1, CPEB1, GABRR1, TANC1, LRFN1, GRIK1, DLG1, GRIA2, GRID2,
NLGN1, SHPK, ADGRL1, PCDHB8, GABRQ, HTR3B, GRM8, SHISA9, GRIK2, CPEB4, CASK, KCNC3, HTR3A, COMT, LZTS3, F2R, NTRK2, CNTNAP4, P2RX1, SHC4, DLGAP3, GRIA1, AKAP9, KCNB1, TMEM240,
GRIA3, DMD, NCS1, PRKCG, LRP4, NETO1, CPE, ITGA3, CHRNB2, UNC13A, ANK3, DTNBP1, TAMALIN, CACNG5, GRIN3A, PICALM, CAMK2A, GRM3, GRIK3, CHRNE
